Organism: Homo sapiens
Source: Harmonizome dataset DISEASES Text-mining Gene-Disease Association Evidence Scores
Set type: disease
Association: gene-disease associations from automated text-mining of biomedical literature
Measurement: association by text-mining

Genes (10):
IGHG2, IGHG1, IGLL1, BLNK, BTK, CD19, CD79A, IL1A, IL4, TNF

Set: congenital hypogammaglobulinemia
